Organism: Rattus norvegicus
Source: Gene Ontology annotations
Aspect: biological process
Evidence codes: ISO sequence orthology

Genes annotated directly: acts upstream of or within, ISO (5):
Ano4 Ano9 Ano7 Ano6 Ano3

GO term: calcium activated galactosylceramide scrambling
The movement of a population of galactosylceramide molecules from one leaflet of the plasma membrane bilayer to the opposite leaflet as a result of a calcium stimulus.
Identifier: GO:0061591
Parent terms: is a calcium activated phospholipid scrambling
